# protein carboxyl O-methyltransferase activity

Organism: Gallus gallus
Source: Gene Ontology annotations
Aspect: molecular function
Evidence codes: IEA electronic annotation

Catalysis of the transfer of a methyl group to a carboxyl group on a protein.

Genes annotated directly (1):
- CCDC170 (coiled-coil domain containing 170): enables, IEA

Further genes annotated to more specific terms (5):
PCMTD1, PCMT1, LCMT1, PCMT1L, ICMT

Identifier: GO:0051998
Synonyms: protein carboxyl methyltransferase activity
Parent terms: is a protein methyltransferase activity; is a carboxyl-O-methyltransferase activity
Child terms with annotated genes: protein C-terminal carboxyl O-methyltransferase activity (2); protein-L-isoaspartate (D-aspartate) O-methyltransferase activity (3)
